Calcification of the aorta
Homo sapiens, Human Phenotype Ontology gene annotations

Calcification, that is, pathological deposition of calcium salts in the aorta.

Identifier: HP:0004963
Parent terms: is a Abnormal aortic morphology; is a Arterial calcification
Child terms with annotated genes: Thoracic aorta calcification (6); Abdominal aortic calcification (2)

Genes with this phenotype in their diseases (20):
- RNASEH2B (ribonuclease H2 subunit B): Aicardi-Goutières syndrome (ORPHA:51, very rare)
- ADAR (adenosine deaminase RNA specific): Aicardi-Goutières syndrome (ORPHA:51, very rare)
- ABCG8 (ATP binding cassette subfamily G member 8): Homozygous familial hypercholesterolemia (ORPHA:391665, occasional)
- IFIH1 (interferon induced with helicase C domain 1): Aicardi-Goutières syndrome (ORPHA:51, very rare)
- ENPP1 (ectonucleotide pyrophosphatase/phosphodiesterase 1): Generalized arterial calcification of infancy (ORPHA:51608, very frequent)
- SMAD6 (SMAD family member 6): aortic valve disease 2 (OMIM:614823, 1/2)
- RNASEH2A (ribonuclease H2 subunit A): Aicardi-Goutières syndrome (ORPHA:51, very rare)
- RNASEH2C (ribonuclease H2 subunit C): Aicardi-Goutières syndrome (ORPHA:51, very rare)
- LSM11 (LSM11, U7 small nuclear RNA associated): Aicardi-Goutières syndrome (ORPHA:51, very rare)
- GBA1 (glucosylceramidase beta 1): Gaucher disease-ophthalmoplegia-cardiovascular calcification syndrome (OMIM:231005); Gaucher disease type 3 (ORPHA:77261, frequent); Gaucher disease-ophthalmoplegia-cardiovascular calcification syndrome (ORPHA:2072, frequent)
- LDLRAP1 (low density lipoprotein receptor adaptor protein 1): Homozygous familial hypercholesterolemia (ORPHA:391665, occasional)
- ABCC6 (ATP binding cassette subfamily C member 6): Generalized arterial calcification of infancy (ORPHA:51608, very frequent)
- SAMHD1 (SAM and HD domain containing deoxynucleoside triphosphate triphosphohydrolase 1): Aicardi-Goutières syndrome (ORPHA:51, very rare)
- APOB (apolipoprotein B): Homozygous familial hypercholesterolemia (ORPHA:391665, occasional)
- RNU7-1 (RNA, U7 small nuclear 1): Aicardi-Goutières syndrome (ORPHA:51, very rare)
- SLC34A2 (solute carrier family 34 member 2): Pulmonary alveolar microlithiasis (ORPHA:60025, very rare)
- TREX1 (three prime repair exonuclease 1): Aicardi-Goutières syndrome (ORPHA:51, very rare)
- LDLR (low density lipoprotein receptor): Homozygous familial hypercholesterolemia (ORPHA:391665, occasional)
- ABCG5 (ATP binding cassette subfamily G member 5): Homozygous familial hypercholesterolemia (ORPHA:391665, occasional)
- PCSK9 (proprotein convertase subtilisin/kexin type 9): Homozygous familial hypercholesterolemia (ORPHA:391665, occasional)

Further genes annotated to more specific terms (4):
ROBO4 NKX2-5 GATA5 NOTCH1
